Organism: Homo sapiens
Source: miEAA, HMDD precursor

microRNAs (7):
- hsa-mir-29c
- hsa-mir-429
- hsa-mir-183
- hsa-mir-126
- hsa-mir-93
- hsa-mir-182
- hsa-mir-210

microRNA set: Early-Stage Non-Small-Cell Lung Carcinoma
